Organism: Mus musculus
Source: Alliance of Genome Resources disease annotations
Evidence codes: IEA electronic annotation

Associated genes (1):
- Map2k1 (mitogen-activated protein kinase kinase 1): implicated via orthology, IEA based on MAP2K1 (Hsa)

Disease: melorheostosis
An osteosclerosis that has material basis in a mutation of the LEMD3 gene which results in a hyperdense bony cortex.
Identifier: DOID:4253
Synonyms: MEL; Melorheostoses; MELORHEOSTOSIS, ISOLATED; MELORHEOSTOSIS, ISOLATED, SOMATIC MOSAIC; Melorheostosis of Leri
Parent terms: is a osteosclerosis
